Transcription factor: LHX8 (LIM homeobox 8)
Species: Homo sapiens
Database: ChEA3 tissue library, lymphatic
Content: genes co-expressed with the factor in samples of this tissue

Co-expressed genes (300):
MYH2, MYL1, KRT78, CSRP3, TNNC2, PADI1, DHRS7C, KLHL41, CRCT1, RHCG, SPRR2E, IGLV1-41, TCAP, CKM, MAS1LP1, IGKV1-22, KRT24, MYL11, ACTA1, VGLL2, SPRR2D, IGHV3-33, MB, KLHL40, TMPRSS11B,
IGHV3-30, IGLV3-17, IGLV3-21, KPRP, SPRR2A, DEFB103A, CHAT, SMYD1, LCE3A, IGHV3OR16-13, CRNN, RSPO1, IGHD, RP1-20N18.4, FSTL5, SPRR3, ADRA2A, IGHV3-60, RP11-203M5.6, DEFB103B, IGKV1-35, IGHG4, SLC6A5, RP11-471N19.1, CST11,
FGF6, DUSP29, ALPK2, OPN4, IGHD2-2, IGKV3-11, IGHV3OR16-7, IGHD3-16, IGLV3-25, SORCS3, AE000658.30, TGM7, KLK12, ASB10, DGAT2L6, NLRP13, NELL1, PRKAG3, NPVF, KRT76, KRT3, SPRR2F, IGLV1-51, CH507-154B10.3, OR51S1,
RBMY2GP, CPNE9, SMPX, SLC6A7, MS4A12, IGKV2OR22-3, FCRLB, MYBPH, FAM194C, RPTN, DYTN, CSHL1, KRTAP20-1, ABCC12, IGHV3-54, OR10H3, NXPE4, OR2M7, DRD2, SCN10A, KRT16P5, DAZL, SPRR2B, OR6Q1, DSG4,
MUC12, SLC6A18, CT47A12, OR10H2, OR52M1, OR10G7, RPS17P1, ZAN, SUN5, OR2T6, MARCO, NPSR1, OR5L1, KIR3DP1, IGLC3, BPIFB6, CCL19, KRTAP6-3, SPATA31C2, MROH5, RP11-344N17.3, TBC1D21, PRR21, KRT39, SPATA16,
OR1S2, MUC17, IGLV10-54, OR10G8, OR2G2, FSHR, OR51D1, CYP2A13, OR2M4, OR51L1, POTEB3, OR51A7, ATP4A, DSPP, NBPF6, OR51T1, OR5AR1, SPATA19, OR2M3, OR2F2, MC3R, OR4F15, OR52K1, ZP4, OR4S1,
GOLGA6B, OR5M10, OR1S1, GPR149, MYH6, CLCN1, OR4F17, DNAI1, OR4K17, MROH2B, VWA3A, MUC2, HYDIN, GPR50, HTR3D, MYH13, OR51F2, OR5M1, SPATA31F2P, OR52K2, TAS1R2, OR9Q2, OR10H4, BPIFC, GPRC6A,
OR4M1, SATL1, SPATA31A1, LYZL2, MEP1A, MBD3L3, GABRR1, OR4C3, ELSPBP1, ALDH7A1P1, OR11H12, OR5T1, TGM6, OR2F1, FRMPD2B, SLAMF8, SLC22A24, LGALS13, OR4C9P, CLCA2, OR4A16, DEFB105B, SPATA31D3, OR2T7, OR4C10P,
CT476828.11, CT476828.22, KRT16P6, OR1I1, DEFB107B, COL6A5, PGLYRP3, OR1J2, CFAP65, NXF2B, SPAG11A, OR2A2, ATP13A5, RP11-673C5.1, UMOD, CATSPER4, OR4Q3, LPA, RP11-652G5.1, CAPNS2, OR6K6, AMY2A, NXF5, AC068042.1, KLHL38,
PRAMEF25, CWH43, OR52D1, OR10G9, OR5T3, SPATA31D1, XAGE1B, OR2G3, FRG2EP, GOLGA6D, CNGA3, OR2A12, CST9, GAGE2E, OR4X2, DEFB104B, OR2AG1, OR10H1, DEFB106B, TRPC7, CCL21, PRAMEF22, IGHV4-4, ADAM21P1, DCANP1,
KCNK18, OR1N2, BPIFB3, OR2A14, TRIM77, IGKV1OR2-118, PPBPP1, IZUMO1R, RP11-578F21.4, OR4F4, SPPL2C, DEFB128, KIR2DP1, OR5T2, MTNR1A, OBP2B, OR51I2, KRT13, SLC6A19, OR1A1, ADCY8, OR4C16, OR4D5, OR5H1, OR10A7,
GABRB1, OR51A4, OR2V2, OR7C2, DSCAM, CCL18, C1orf94, TRIM42, OR5K3, IGHJ2, FLG2, OR10J3, MDGA2, OR4F8P, OR2T4, LRRC74A, OR2M1P, OR11H2, IGKV2OR2-2, OR10H5, POTED, CATSPERD, PRAMEF28P, SPATA31F1, ESPNP
